Gene list: MAP2K3
Species: Homo sapiens
Database: Harmonizome dataset PhosphoSitePlus Substrates of Kinases
Description: mitogen-activated protein kinase kinase 3. The protein encoded by this gene is a dual specificity protein kinase that belongs to the MAP kinase kinase family. This kinase is activated by mitogenic and environmental stress, and participates in the MAP kinase-mediated signaling cascade. It phosphorylates and thus activates MAPK14/p38-MAPK. This kinase can be activated by insulin, and is necessary for the expression of glucose transporter. Expression of RAS oncogene is found to result in the accumulation of the active form of this kinase, which thus leads to the constitutive activation of MAPK14, and confers oncogenic transformation of primary cells. The inhibition of this kinase is involved in the pathogenesis of Yersina pseudotuberculosis. Multiple alternatively spliced transcript variants that encode distinct isoforms have been reported for this gene. [provided by RefSeq, Jul 2008] (NCBI Entrez Gene Database, 5606)
Link: http://www.ncbi.nlm.nih.gov/gene/5606
Set type: kinase
Association: substrate-kinase associations from low-throughput or high-throughput phosphoproteomics data
Measurement: association by data aggregation

Genes (3):
MAP2K3, MAP3K3, MAPK14
